GO term: chylomicron binding
Species: Rattus norvegicus
Database: Gene Ontology annotations
Description: Binding to a chylomicron, a large lipoprotein particle (diameter 75-1200 nm) composed of a central core of triglycerides and cholesterol surrounded by a protein-phospholipid coating. The proteins include one molecule of apolipoprotein B-48 and may include a variety of apolipoproteins, including APOAs, APOCs and APOE.
Identifier: GO:0035478
Parent terms: is a lipoprotein particle binding
Aspect: molecular function
Evidence codes: IDA direct assay; ISO sequence orthology

Genes annotated directly (2):
- Gpihbp1 (glycosylphosphatidylinositol anchored high density lipoprotein binding protein 1): enables, ISO
- Lipc (lipase C, hepatic type): enables, IDA PMID:9685400
